Structure: muscle pioneer somite 4
Species: Danio rerio
Database: Alliance of Genome Resources curated wild-type expression
Description: Muscle pioneer cell part of somite 4.
Identifier: ZFA:0000922
Synonyms: muscle pioneers somite 4
Parent terms: is a muscle pioneer; part of somite 4
Aspect: zebrafish anatomy

Genes expressed here (1):
- plce1 (phospholipase C, epsilon 1): (Pharyngula:Prim-5, RNA in situ) PMID:19332147
